Organism: Mus musculus
Source: PTMsigDB
Category: disease-associated sites curated by PhosphoSitePlus

Proteins with sites that go up (2):
- Akt1 (Akt serine/threonine kinase 1): S473 up; PMID 26565903
- Marcks (myristoylated alanine rich protein kinase C substrate): S152 up; S156 up; S163 up; S160 up; PMID 20211725

Signature: melanoma skin cancer
